# PD226307

Organism: Homo sapiens
Source: Probes & Drugs

Targets (5):
- AMPC: biochemical pActivity 4.4
- LMNA (lamin A/C): biochemical pActivity 4.8
- MAPK1 (mitogen-activated protein kinase 1): biochemical pActivity 8.0
- RORC (RAR related orphan receptor C): biochemical pActivity 4.8
- TP53 (tumor protein p53): biochemical pActivity 4.95
